Organism: Homo sapiens
Source: KEA3, PhosphoNetworks.rawKSI library
Content: substrates found on protein microarrays (PhosphoNetworks)

Substrates (31):
- TAF1A (TATA-box binding protein associated factor, RNA polymerase I subunit A)
- UBXN1 (UBX domain protein 1)
- PRKACA (protein kinase cAMP-activated catalytic subunit alpha)
- OTUD7B (OTU deubiquitinase 7B)
- ABI2 (abl interactor 2)
- SFMBT1 (Scm like with four mbt domains 1)
- HNRNPA1 (heterogeneous nuclear ribonucleoprotein A1)
- ACAP2 (ArfGAP with coiled-coil, ankyrin repeat and PH domains 2)
- CD99L2 (CD99 molecule like 2)
- POLR3D (RNA polymerase III subunit D)
- POLK (DNA polymerase kappa)
- ZNF655 (zinc finger protein 655)
- EIF4A2 (eukaryotic translation initiation factor 4A2)
- MEF2B (myocyte enhancer factor 2B)
- NUCLEOLIN (nucleolin multifunctional protein)
- RBM17 (RNA binding motif protein 17)
- MDFI (MyoD family inhibitor)
- PINX1 (PIN2 (TERF1) interacting telomerase inhibitor 1)
- FARS2 (phenylalanyl-tRNA synthetase 2, mitochondrial)
- SOX10 (SRY-box transcription factor 10)
- EIF4B (eukaryotic translation initiation factor 4B)
- MTA1 (metastasis associated 1)
- GTF2B (general transcription factor IIB)
- KHDRBS2 (KH RNA binding domain containing, signal transduction associated 2)
- MDM4 (MDM4 regulator of p53)
- CSRP3 (cysteine and glycine rich protein 3)
- NOC2L (NOC2 like nucleolar associated transcriptional repressor)
- ANKRD1 (ankyrin repeat domain 1)
- ETV7 (ETS variant transcription factor 7)
- GPBP1L1 (GC-rich promoter binding protein 1 like 1)
- OLIG3 (oligodendrocyte transcription factor 3)

Kinase: TBCK (TBC1 domain containing kinase)
